Gene list: Chondroma
Species: Homo sapiens
Database: Enrichr library DisGeNET
Set type: genes associated with a disease
Resource: https://www.disgenet.org

Genes (10):
CD6, RUNX2, SLC29A2, BCL2L1, HMGA2, SOX4, IDH1, EXT1, IDH2, EDIL3
